# adipose tissue phenotype

Organism: Mus musculus (genes given as human orthologs)
Source: Harmonizome dataset MPO Gene-Phenotype Associations
Set type: phenotype
Association: gene-phenotype associations from phenotyping studies of knockout mice
Measurement: association by various assays depending on phenotype

the observable morphological and physiological characteristics of mammalian fat tissue that are manifested through development and lifespan (Mammalian Phenotype Ontology, MP_0005375)

Genes (629):
DDIT3, EWSR1, AHCYL1, ARL6, SMCO2, PCNA, C3AR1, IDUA, BSX, PTPN2, PDS5B, PRKCQ, PRDM4, PIK3CA, MLXIPL, MAPK8, PCSK1, SFRP1, GHRHR, ALPL, EDN2, MAP3K14, ARID5B, NXN, MBOAT4,
BBS5, ADRM1, ABCG1, CSF2, TGFBR2, PDE10A, NPY2R, PPP1R3A, ALOX5, HRH3, MTA1, BCO2, CEBPD, ESR1, SLC2A4, FOXC2, KIAA1549L, RGS4, AHNAK, NPTN, UCP1, TRIP10, ADRB2, MC4R, NMUR2,
TK2, ACE, SIM1, TBC1D1, BUB1B, SIRT1, TCF7L2, PHEX, NPC1, PLSCR1, FECH, RB1, PRKAB2, CARM1, TBC1D4, MRAP2, TUB, MTARC2, PRCP, KMT2B, EPG5, DNAJC15, EBF1, ERCC2, MPV17,
FGF10, FSTL3, SQSTM1, HSD11B1, ANGPTL2, GPBAR1, TMUB1, BMAL1, NIPBL, GPR39, CTF1, PLSCR3, RHBDF1, ANGPTL3, TGFB1, ADIPOR1, POLG, CCL13, SLC16A1, PNPLA2, BSCL2, GHRL, CACNA1S, CYB5R4, GPD2,
LEPR, VLDLR, ATXN2, NBEA, CYP20A1, ERP44, CEP19, AR, NSUN2, SLC27A5, PPARG, ACTA1, RAPGEF3, OPA3, AGTR2, IKBKG, CHD2, ADCY3, SLC13A5, MPI, KMT2E, TGFA, LPAR1, ARRDC3, ACHE,
SAMD4A, DRD2, CIDEC, UNC79, PLVAP, TMEFF2, CDH23, PPM1L, TWIST2, RRM2B, CDKAL1, SEC61A1, GSK3A, MC2R, IGFBP3, CXCL14, HTR4, ATN1, LGR4, EPM2A, TRIB1, IRS1, RYR1, ACOT13, PEDS1,
LDLR, ESR2, SGMS2, GATM, AKAP9, RUNX3, MIR378A, MYSM1, BCKDK, GNAS, SLC6A19, CYP19A1, AGRP, ZFAND5, CEACAM1, KSR2, PRKCE, TRAF2, LRRN3, MCHR1, IRS2, PIK3C2A, SLC25A30, EDAR, MOGAT2,
FLT4, SCD, NPY5R, MYC, BAZ1B, GUSB, ASIP, MYO6, LCLAT1, SLC5A2, RGN, PFN1, GNG3, NCOA3, DMD, LEP, AGPAT2, PPARA, SIRT6, DNAJC3, PDS5A, JDP2, ANKRD26, CD200, NPY6RP,
COL4A5, KMT5B, EFEMP1, POMC, GCGR, DSG1, GRM5, SERPINE1, BBS12, MCOLN1, AGR2, NTSR1, KLF15, PLIN2, G0S2, DBI, INSIG1, STAG1, EIF4H, SLC25A21, TNKS, LHCGR, WWTR1, STEAP4, AMER1,
GRM8, USH1C, DBN1, GAMT, NPY4R, PHIP, FOXO1, KAT6B, TLR2, ADAMTS1, BBS2, SOCS2, RRAS2, SELENOM, LEF1, LACTB2, XDH, KRT71, ADRB3, PTHLH, KHDRBS1, DLK1, BRD2, ACOT11, FOXP2,
MTOR, TKT, IL18, LIPA, FSHR, DSG3, FABP5, GLRA1, CIDEA, PLAU, WRN, ZEB1, HTR6, GDF15, CREBBP, LPIN1, HADH, STAT5B, FFAR3, SPTB, RPGRIP1L, DNM3OS, CSPG4, EIF3M, UCP3,
BGLAP, POU3F2, ATRN, LIN28A, UBR1, TPGS1, PPARGC1B, FGL1, ALMS1, PRKCA, PRKG1, MSTN, MYBPC3, HIF1AN, OPRM1, AGT, NPY, TP53, CRTC3, INS, ARHGAP5, ARHGAP1, PAM, ELMOD1, KCNJ11,
SFRP2, COL2A1, CREB3L1, GPR50, APOE, DRD3, SRA1, SLC30A5, DGAT1, LEPROT, GPR22, RAD23B, TYK2, LRP6, KL, LBR, SNAP47, DGAT2, CAVIN3, LMNA, CERS6, RAB6B, TNIK, GPR21, HEXB,
CDKN1A, RMI1, TUSC2, DSG4, COL5A3, ENPP1, CHRNA9, LGALS12, OSTM1, HTRA2, ZFP36, SOD2, ID4, PLA2G1B, PDYN, CHRM3, AEBP1, TNS2, SLC20A2, MMP19, C5AR2, NTS, DPT, CUL7, DLL1,
CBY1, STARD13, LRIG1, FFAR4, STAT5A, BRAF, PTGS2, MARK2, GPR12, E2F3, HTR2C, EIF2B5, RLN3, MCM2, FBXO11, AGL, PLIN1, HADHB, IL1R1, RASSF9, OMA1, LIPE, ESYT3, MYO7A, EIF4EBP1,
RPS6KA3, CNR1, PYY, OSMR, GRM1, XYLB, SLC25A25, HMGA2, EBF2, ROR2, GPRC6A, CBL, TSN, UNC5C, ESRRA, GFRA2, CCDC80, APOC3, OCA2, PCK1, TRPC3, DUSP1, DLG4, PTTG1, DKC1,
CD36, VGF, ANGPTL6, NOS2, RIPK1, THRA, PIP4K2B, NPR3, ID2, LPL, PHF2, HRH1, SC5D, TLE3, SCG5, RDH16, ATF4, SIRT3, DMXL2, UBB, UMOD, AZGP1, BRCA1, DHCR24, PPARD,
NPY1R, PNRC2, CEBPB, CARTPT, FABP2, SESN2, SIRT7, ITPRID2, WDTC1, HELLS, OPA1, ACACB, SORBS1, SOCS3, ZMPSTE24, GPM6A, GDF3, PRLH, BCAT2, GLP1R, CCDC7, LTBP1, FTO, PPARGC1A, PITX1,
CPE, SLC32A1, TERF2IP, ACTB, TLR5, NOX3, CRH, PGF, RNF10, NR1H4, PSIP1, PRLHR, DOK1, NHLH2, CHAD, ADAM12, HDC, GPAM, CAVIN2, ADIPOQ, DDI2, PRLR, GPR37, COL1A1, MMP14,
PITPNA, ZDHHC13, PRKAB1, CRBN, PNN, FEN1, PHYH, MECP2, SIK3, KLB, UBE3B, GPR68, FABP3, KLF3, CELSR1, SLC38A10, PNLIP, DUSP3, NEB, XPNPEP1, GTF2IRD1, DMBX1, DOCK7, RAI1, TLR4,
P2RX6, CUX1, SDC3, RASGRF1, PRKCI, LGI1, B9D1, HRC, BRS3, ARHGEF4, NOS3, NCOR1, SMTN, CAV1, CIDEB, CRTC1, PIK3R1, ARPC2, ADCYAP1, NQO1, KSR1, ANXA1, PROX1, SLC30A7, SYT1,
B4GALT1, GPR26, TRPV1, AMACR, CLPS, CNOT3, RBL1, CD14, WHRN, KDM3A, CHD7, CES1, BAG3, FGF21, VIPR2, ROCK1, MPG, TTLL4, MFSD2A, CDKN1B, CCL25, KCNJ12, DDR2, MARK4, SLC3A1,
BBS1, DNASE1L2, ACADVL, NR2E1, SH3PXD2B, SCP2, GHSR, ASPA, CSHL1, USP38, ANGPTL4, AQP7, FBN1, HNF1A, PITX3, ABCA7, TNKS2, CLOCK, CAMKK2, MARK3, E2F1, DLG2, ADIPOR2, RGS5, PKNOX1,
KPTN, SNRPN, CEBPA, NR2C2, TOM1L2, MECOM, ALG13, SLC5A10, C3, SLC12A2, BBS4, GABBR1, JUND, TNF, CLTRN, PDE3B, PTPN1, SAT1, RETREG3, GUCY2C, AKT1, SERPINA12, NTRK2, PRKAR2B, INSR,
ARSB, GPSM1, SPART, CLCN3, ERCC1, ADRA1B, EIF6, SOX8, GHR, CBX6, NMU, AKT2, NCOR2, MBD5, SERTAD2, PREP, CISD2, CCDC57, SGMS1, GRIN2D, MC3R, SH3KBP1, CRHR2, NEIL1, CYP11B2,
STRA6, MYOG, DUOX2, RCAN2

Link: http://www.informatics.jax.org/searches/Phat.cgi?id=MP:0005375
